# Choroidal Neovascularization, Experimental

Organism: Homo sapiens
Source: Rat Genome Database disease ontology annotations
Evidence codes: IMP mutant phenotype; ISO sequence orthology

Choroidal neovascularization that is induced in experimental animals by use of laser, hypoxia, or chemical injury.

Genes annotated directly (3):
- SERPINE1 (serpin family E member 1): IMP PMID:11292663; ISO PMID:12766088 | severity, ISO PMID:12766088 | treatment, ISO PMID:26610445
- SMO (smoothened, frizzled class receptor): treatment, ISO PMID:21063852
- DLL4 (delta like canonical Notch ligand 4): treatment, ISO PMID:21526177

Identifier: DOID:9006151
Parent terms: is a Choroidal Neovascularization; is a Animal Disease Models
